Organism: Homo sapiens
Source: Harmonizome dataset TISSUES Text-mining Tissue Protein Expression Evidence Scores
Set type: tissue
Association: protein-tissue associations from automated text-mining of biomedical literature
Measurement: association by text-mining

Genes (405):
MYH6, MYBPC1, KNG1, DNAH8, MYH1, MSTN, MYO1H, CLEC2A, MUSK, FAT1, BAG2, MYH8, TAC1, MB, MYH4, VIP, NOTCH1, TPM2, MIS18BP1, GPR31, MYH3, KRT20, MYOG, BAG1, CD34,
CLVS1, MYL5, TRPV1, CALCA, CXCL17, MYF6, SGSM3, PTER, KRT79, TSPAN31, OMD, SKIC3, HGD, FGF7, CCDC8, ENO2, FOS, SOD2, CD68, F8, MYL1, MYOD1, ERCC8, LCN6, P2RX3,
VPS13B, PIK3C2A, ACE, SKIC2, EIF4EBP1, DMD, RECQL4, TPM1, COMT, CRYBA4, GORAB, SLC17A5, CDIP1, SMNDC1, ADAMTSL2, ACOT12, OTOS, INS, PHF11, MDFI, ALOX12B, ALB, NPY, PRTN3, EIF2AK3,
SH3BP2, ZFHX4, CS, MYBPC2, TP53, FGB, FGF20, MC1R, GRM5, ATP2A1, RAB24, LAX1, SCUBE3, HTR1E, SENP3, ACTA1, MME, CAT, HBA1, NT5M, RPS6, ALOXE3, ZFPM1, FYRD1, HBA2,
HDC, SMUG1, MYBPH, KLK5, BEST4, PDLIM3, TWIST2, TRIP12, MYL4, SLC6A4, NAALAD2, MED12, ALPP, BDKRB2, OBSL1, LMNA, PRSS21, CAST, IGFBP6, TLN2, PAX7, MAP3K9, MYL2, EIF4G1, LAP3,
SARNP, ATP2A3, ALPG, ALPL, FBXO44, NOS3, IDH2, COLEC10, PABPN1, SYP, HRAS, POMC, NOMO1, CTSC, NPS, MMP2, GRIN2B, ACSBG1, TOX4, CD6, IGF1, MDH2, SRMS, CUL7, FLG,
HTR3A, MYBPC3, GJA1, MPO, MYF5, OPRD1, HHAT, TPM3, AGL, CACNA2D2, MTOR, NCAM1, SLITRK1, MLC1, LIPI, PYGB, PYGL, WAC, EGFR, PYGM, DBH, TAS2R38, HFE, FCGR1A, CMA1,
PRKAG3, SLC6A3, ACP3, NGF, MRGPRD, ACSL1, TNF, ABCC9, ATP2A2, NAT10, NF1, KLK7, TNNI2, CD79A, ALOX5, FLCN, CDK2AP1, GCH1, CALD1, SLC14A1, MMD, EEF2, ABCC11, CDK13, AURKAIP1,
SGPL1, CAPNS1, PSMB1, DAND5, SLC29A3, AQP10, CD4, IVL, SUGP1, FXN, TSKU, MMP9, RYR1, NMT1, BCHE, LRP4, CHRNA4, POMP, MDH1, KRT2, CLEC12A, RDH11, SKAP2, SCNN1D, MAP6,
BCS1L, KRT14, BDKRB1, FLNA, EFEMP2, FXYD1, CRP, OPRM1, KRT8, TIMP2, MRC2, NUMB, FAM120A, SRL, BLM, WRAP73, IKBKG, GJA4, AKT1, NRG2, GABRB3, IL6, CST7, CDKN2A, MYO1E,
NBN, OXA1L, BMP7, MYO1C, EPGN, SPAG7, MTHFR, LBX1, TEAD2, SLC5A7, TNNI1, ATP2B4, ASRGL1, MIR10A, FGFR3, LDHA, PGA4, PGA3, HOXB9, SPRY4, DRD4, ERBB2, ITGA7, FGF2, ILF3,
NTF3, SCN9A, SS18, NR2F6, GRP, TLN1, CLNK, SZRD1, HRC, WTIP, SLN, G6PD, IL1B, TNFRSF1B, DKKL1, VIPR1, ADO, PER1, B3GAT1, MDM2, BLK, IFNG, CALCB, ELANE, CDC5L,
RNF34, IRX2-DT, PCLAF, AVP, EPX, SHKBP1, NLRP12, TRPC6, CAPN2, BCAT2, LTA4H, GRM1, PSMB4, ADORA3, LCA10, LBR, MAF, F2RL1, TAF8, IDH3G, DLX6, DUOXA1, ASIC3, BCAT1, GRIN2A,
PTGIR, GPX5, IDH3A, GPX4, GPX1, NCOA1, TCF21, IDH3B, TNNT2, CAV1, KL, KRT4, SELP, ACAA1, CA3, MYH2, DMRTA1, GRIN1, DIO1, SHF, FBXO32, MYOM2, ACSS2, UBTF, TNNT1,
ECM1, GSTA3, IGFBP3, GSTA4, GSTA2, MYL3, GSTA1, GGT2P, SLC17A7, CACNA1B, SELE, DST, DCLK3, C3AR1, FOXN1, PTGS2, SEPTIN4, HTR2A, IMPA1, SIX5, PFKM, AMPD1, ACHE, IGFBP1, PEG3,
SLC17A6, EIF4E, KRT15, CKMT1A, MON1A, BIN1, CILK1, PVALB, IGLL5, F11R, ISL1, CKMT2, ATM, C1QTNF5, ENO3, IGF1R, CRYGD, RICTOR, TIMP1, RYR3, RARB, ACVR1, NOVA2, PF4, CD74,
MARCHF7, ATP2B1, MTM1, CKMT1B, ZYX

Set: cheek
The fleshy part of either side of the face below the eye and between the nose and ear. (BRENDA Tissue and Enzyme Source Ontology, BTO_0001754)
